Organism: Homo sapiens
Source: GenCC gene-disease validity submissions

Genes (1):
- NR5A1 (nuclear receptor subfamily 5 group A member 1): strong (autosomal dominant, Labcorp Genetics (formerly Invitae)) PMID:10369247 PMID:11932325

Disease: 46,XY sex reversal 3
Identifier: MONDO:0013066
